# GO0008306 associative learning

Organism: Homo sapiens
Source: miEAA, miRWalk GO mature

microRNAs (28):
hsa-miR-877-3p, hsa-miR-7-5p, hsa-miR-1-3p, hsa-miR-29c-3p, hsa-miR-324-3p, hsa-miR-335-5p, hsa-miR-302a-3p, hsa-miR-16-5p, hsa-miR-320a-3p, hsa-miR-484, hsa-miR-18a-3p, hsa-miR-29a-3p, hsa-miR-122-5p, hsa-let-7e-5p, hsa-miR-15b-5p, hsa-let-7b-5p, hsa-miR-138-5p, hsa-miR-93-5p, hsa-miR-206, hsa-miR-21-5p, hsa-miR-339-5p, hsa-miR-331-3p, hsa-miR-92a-3p, hsa-miR-10a-5p, hsa-miR-101-3p,
hsa-miR-26b-5p, hsa-miR-130a-3p, hsa-miR-128-3p
